Transcription factor: PDX1 (pancreatic and duodenal homeobox 1)
Species: Homo sapiens
Database: ChEA3 tissue library, adipose
Content: genes co-expressed with the factor in samples of this tissue

Co-expressed genes (300):
CBLC, CRB3, KCNJ11, TRPV6, GGT6, HNF1A, ONECUT1, SYTL1, CLDN4, C1orf210, CELF3, C1orf116, CAMSAP3, BRSK2, BICDL2, HPN, TRIM50, RBBP8NL, SLC30A2, TMC4, IAPP, TMPRSS2, WNK2, CASR, KIRREL2,
PRSS3P1, KLK1, KCNK16, PALM3, CELP, UCN3, GJB1, CTRC, SLC39A5, SMIM22, CRYBA2, IL22RA1, RBPJL, PNLIPRP1, VTCN1, CELA2A, RP11-331F4.4, AQP8, SYCN, KIF12, REG1CP, AQP12B, SPINK1, SERPINA4, AMY2A,
GUCA1C, GP2, PRSS1, REG3G, GCG, PNLIPRP2, PRSS3P2, CTRB2, SST, AQP12A, REG1B, CTRB1, CELA3A, CLPS, INS, REG1A, PNLIP, PLA2G1B, PRSS2, CELA3B, CEL, CUZD1, PRSS3P5, BHLHA15, CD24,
CPA1, SERPINI2, CELA2B, FOXA3, CPA2, OLFM4, GNMT, TMEM125, PDIA2, PTF1A, CPB1, CLDN10, CFTR, GOLT1A, PPY, AKR7A3, PAK6, ALDOB, PKHD1, GSTA2, SERPINA3, OVOL2, GLS2, CHRM3, FGL1,
G6PC2, LEFTY1, NR0B2, RAP1GAP, CTRL, PROM1, PRR15L, BEGAIN, CHDH, AMBP, SLC35F3, PRSS16, CHGA, FAAH2, DPEP1, MNX1, LLGL2, SFRP5, GATM, BSPRY, CLDN3, TMEM52, NPHS1, KDF1, RP11-569D9.5,
CFC1, MYLK2, RP11-407N17.3, RP11-709P2.1, HGD, EPCAM, MFSD6L, RORC, ELAPOR1, KCNJ16, AC068831.17, FXYD2, FAM3B, RP11-468N14.5, SCGB2A1, SLC30A8, LARGE2, TACSTD2, ALB, ERICH5, CPLX2, RHOV, PRSS8, PROM2, KIF1A,
TMED11P, IGFN1, HABP2, KRTCAP3, ELF3, RP11-680E19.2, ELMO3, SERPINA6, DUSP26, SPSB4, SLC43A1, PRODH2, LAD1, REG4, ARHGDIG, GC, RAB25, TM4SF4, NRTN, GGT1, INAVA, IMPA2, ANKRD22, SPINT1, EPO,
TECPR1, FA2H, AP1M2, FGFR3, TBC1D30, TPRN, RBP1, HEYL, AC243734.1, CTNND2, ABCC8, PAIP2B, SYT6, UGT2B15, SPTBN2, CDX2, CHGB, A1CF, NKX6-1, BNIP5, REG3A, TMED6, HNF4G, MAT1A, GRB7,
UNC5CL, ITIH4, SLC8A2, PLEKHS1, SCML2P1, CCKBR, RFX6, F11, EGF, TTC22, HTR3A, SHISAL2B, PRSS22, CLDN7, NPM2, ESRP2, CNKSR1, CAPN13, ERO1B, PGBD5, CDH1, C10orf120, CYP11B1, ANO9, CCDC198,
PGGHG, CCDC187, GPR148, KRT8, CHMP4C, FEV, ERP27, COMTD1, HRH3, MUC6, PCSK1N, LRFN2, RP11-206P5.2, TTR, ESPNP, NALF2, ENTREP2, ILDR1, ESRP1, SHC2, CYP2A13, NEURL3, AMHR2, DNAJB8, VGF,
C16orf96, PRR21, GATA4, HTR1A, C3P1, SLC38A8, LHFPL4, CYP2F1, ABC13-47488600E17.1, RP11-147B8.4, INSM1, CYP2A7P1, POM121L3P, B3GALT5, RP11-24M17.5, C19orf84, CAMK2N2, LL0XNC01-16G2.1, DERL3, GOLGA6D, KLK3, ZIC3, ARSL, RNF186, ALG3P1,
SCTR, U82671.8, SPATA31B1P, AC069513.1, B4GALNT3, GFY, RP11-407P18.1, CLEC4M, CHRNB3, MFRP, IGFL1, USH1C, CT476828.21, CT476828.5, HOMER2, RTP5, FFAR1, INPP5J, SDHDP1, RP11-798K23.3, KRTAP10-9, OTOG, RP11-989E6.11, EIF4E1B, IFNL3
